Organism: Homo sapiens
Source: GenCC gene-disease validity submissions

Genes (2):
- EHHADH (enoyl-CoA hydratase and 3-hydroxyacyl CoA dehydrogenase): supportive (autosomal recessive, Orphanet) PMID:9501266
- HSD17B4 (hydroxysteroid 17-beta dehydrogenase 4): definitive (autosomal recessive, Ambry Genetics); definitive (autosomal recessive, ClinGen) PMID:9133619 PMID:9345094; strong (autosomal recessive, Labcorp Genetics (formerly Invitae)) PMID:11810648 PMID:16385454; definitive (autosomal recessive, Myriad Women's Health); 4 more

Disease: d-bifunctional protein deficiency
Identifier: MONDO:0009855
